Organism: Canis lupus familiaris
Source: Gene Ontology annotations
Aspect: molecular function
Evidence codes: IEA electronic annotation

Genes annotated directly (1):
- PARP1 (poly(ADP-ribose) polymerase 1): enables, IEA

GO term: NAD+-protein-histidine ADP-ribosyltransferase activity
Catalysis of the reaction: L-histidyl-[protein] + NAD+ = H+ + Nt-(ADP-D-ribosyl)-L-histidyl-[protein] + nicotinamide.
Identifier: GO:0140815
Parent terms: is a NAD+-protein mono-ADP-ribosyltransferase activity
